Organism: Saccharomyces cerevisiae S288C
Source: Gene Ontology annotations
Aspect: biological process
Evidence codes: HGI high-throughput genetic interaction; IBA biological aspect of ancestor; IEA electronic annotation; IGI genetic interaction; IMP mutant phenotype

Genes annotated directly (14):
- EMC1 (Emc1p): involved in, HGI with EMP65 PMID:19325107; HGI with EMC5 PMID:19325107; HGI with EMC2 PMID:19325107; HGI with EMC6 PMID:19325107; 1 more
- EMC2 (Emc2p): involved in, HGI with EMC1 PMID:19325107; HGI with EMP65 PMID:19325107; HGI with EMC5 PMID:19325107; HGI with SLP1 PMID:19325107
- EMC3 (ER membrane complex subunit EMC3): involved in, HGI with EMP65 PMID:19325107; HGI with EMC6 PMID:19325107
- EMC4 (chaperone EMC4): involved in, HGI with EMC5 PMID:19325107
- EMC5 (Emc5p): involved in, HGI with EMC1 PMID:19325107; HGI with EMP65 PMID:19325107; HGI with EMC4 PMID:19325107; HGI with EMC2 PMID:19325107; 2 more
- EMC6 (Emc6p): involved in, HGI with EMC1 PMID:19325107; HGI with EMC5 PMID:19325107; HGI with EMC3 PMID:19325107
- EMP65 (Emp65p): involved in, HGI with EMC1 PMID:19325107; HGI with EMC5 PMID:19325107; HGI with EMC3 PMID:19325107; HGI with EMC2 PMID:19325107; 1 more
- ERO1 (ER oxidoreductin): involved in, IMP PMID:9659913; IEA; IBA
- HSP104 (chaperone ATPase HSP104): involved in, IMP PMID:10931304
- JEM1 (Jem1p): involved in, IGI with SCJ1 PMID:9817751; IBA
- OSM1 (fumarate reductase): involved in, IMP PMID:25378625
- ROT1 (Rot1p): involved in, IGI with KAR2 PMID:16874095
- SCJ1 (Scj1p): involved in, IMP PMID:9817751; IBA
- SLP1 (Slp1p): involved in, HGI with EMC1 PMID:19325107; HGI with EMP65 PMID:19325107; HGI with EMC5 PMID:19325107; HGI with EMC2 PMID:19325107

GO term: protein folding in endoplasmic reticulum
A protein folding process that takes place in the endoplasmic reticulum (ER). Secreted, plasma membrane and organelle proteins are folded in the ER, assisted by chaperones and foldases (protein disulphide isomerases), and additional factors required for optimal folding (ATP, Ca2+ and an oxidizing environment to allow disulfide bond formation).
Identifier: GO:0034975
Synonyms: oxidative protein folding; protein folding in ER
Parent terms: is a protein folding
